Organism: Homo sapiens
Source: Harmonizome dataset GWASdb SNP-Phenotype Associations
Set type: phenotype
Association: gene-phenotype associations by manual GWAS curation
Measurement: genetic association by data aggregation from genome-wide association and other genetic association studies

Genes (65):
ACKR1, GGT1, LUC7L, SLC22A12, NRXN2, CCND3, TMPRSS6, SLC2A9, G6PD, SH2B3, HFE, WDR1, LIPC, RCL1, PSMD3, ABCG2, ALPL, PNPLA3, GP1BA, MARCHF8, GCKR, GPLD1, THPO, PRKAG2, SLC14A2,
TNFRSF13B, THRB, TIMM23, ALDH2, DOCK7, HBA1, DENND4A, TMEM79, BRAP, SAMM50, UBE2L3, WDR72, CDK6, XPO7, TERT, RPS11, LRP2, PRKCE, TYMP, ABO, CCDC162P, TFR2, CETP, BAZ1B, MMP26,
ITGA4, GALP, NCAPH2, MMP25, EPO, FAM234A, PTPRM, ABCA1, APOC1, TPM4, ZAN, MYB, SLC17A3, TFRC, SPTA1

Set: abnormality of nucleobase metabolism
An abnormality of a nucleobase metabolic process. (Human Phenotype Ontology, HP_0010932)
Link: http://jjwanglab.org/gwasdb/gwasdb2/gwasdb2/go_trait/HP:0010932
